hypoplastic left heart syndrome
Homo sapiens, Rat Genome Database disease ontology annotations

A congenital heart disease characterized by abnormal development of the left-sided structures of the heart.

Identifier: DOID:9955
Synonyms: HLHS; left heart hypoplasia syndrome
Parent terms: is a congenital heart disease; is a syndrome
Child terms with annotated genes: Hypoplastic Left Heart Syndrome 2 (1); Hypoplastic Left Heart Syndrome 1 (1)
Evidence codes: EXP inferred from experiment; IAGP association of genotype and phenotype; IEP expression pattern; IGI genetic interaction; ISS sequence or structural similarity

Genes annotated directly (22):
- PCDHA9 (protocadherin alpha 9): EXP from CTD PMID:28530678
- FOXP1 (forkhead box P1): IEP PMID:18344372
- HAND1 (heart and neural crest derivatives expressed 1): IAGP from ClinVar PMID:17576681; IAGP from ClinVar PMID:19586923; IAGP from ClinVar PMID:21519287; 2 more
- GJA1 (gap junction protein alpha 1): IAGP PMID:11470490
- TBX1 (T-box transcription factor 1): IAGP from ClinVar PMID:28492532
- CHD7 (chromodomain helicase DNA binding protein 7): IAGP from ClinVar PMID:16763960; IAGP from ClinVar PMID:17684005
- CAPN2 (calpain 2): EXP from CTD PMID:37663545
- HAAO (3-hydroxyanthranilate 3,4-dioxygenase): IAGP from ClinVar PMID:25741868
- TSC2 (TSC complex subunit 2): IAGP from ClinVar PMID:25741868
- DNAH5 (dynein axonemal heavy chain 5): IAGP from ClinVar PMID:11788826
- MYH6 (myosin heavy chain 6): IAGP from ClinVar PMID:21378987; IAGP from ClinVar PMID:25741868
- KMT2D (lysine methyltransferase 2D): IAGP from ClinVar; IAGP from ClinVar PMID:25741868
- MYH7 (myosin heavy chain 7): IGI PMID:27789736
- SAP130 (Sin3A associated protein 130): EXP from CTD PMID:28530678; ISS from MouseDO
- RBFOX2 (RNA binding fox-1 homolog 2): IEP PMID:27485310
- TBX4 (T-box transcription factor 4): IAGP from ClinVar PMID:25741868
- NKX2-5 (NK2 homeobox 5): EXP from CTD; ISS from MouseDO
- PCDHA13 (protocadherin alpha 13): EXP from CTD PMID:28530678
- NOTCH1 (notch receptor 1): IAGP from ClinVar; IAGP from ClinVar PMID:15472075; IAGP from ClinVar PMID:16025100; 2 more
- SPOP (speckle type BTB/POZ protein): IAGP from ClinVar PMID:25741868
- ARID1A (AT-rich interaction domain 1A): IAGP from ClinVar PMID:23097632
- KYNU (kynureninase): IAGP from ClinVar PMID:25741868

Genes annotated directly: IAGP from ClinVar (5):
CACNA1C CFAP53 ETV2 MYRF TBX20
